steroid dehydrogenase activity, acting on the CH-OH group of donors, NAD or NADP as acceptor
Homo sapiens, Gene Ontology annotations

Catalysis of an oxidation-reduction (redox) reaction in which a CH-OH group acts as a hydrogen or electron donor and reduces NAD+ or NADP, and in which one substrate is a sterol derivative.

Identifier: GO:0033764
Parent terms: is a steroid dehydrogenase activity; is a oxidoreductase activity, acting on the CH-OH group of donors, NAD or NADP as acceptor
Child terms with annotated genes: 3-beta-hydroxysteroid dehydrogenase [NAD(P)+]/C4-decarboxylase activity (1); 3-beta-hydroxysteroid 3-dehydrogenase (NADP+) activity (10); 3-beta-hydroxy-Delta5-steroid dehydrogenase (NAD+) activity (4); estradiol 17-beta-dehydrogenase [NAD(P)+] activity (18); cholate 7-alpha-dehydrogenase (NAD+) activity (1); 17-beta-hydroxysteroid dehydrogenase (NAD+) activity (10); 17-alpha,20-alpha-dihydroxypregn-4-en-3-one dehydrogenase [NAD(P)+] activity (2); 7-beta-hydroxysteroid dehydrogenase (NADP+) activity (2); androsterone dehydrogenase [NAD(P)+] activity (9); androstan-3-alpha,17-beta-diol dehydrogenase (NAD+) activity (9); estradiol 17-alpha-dehydrogenase [NAD(P)+] activity (1); 11-beta-hydroxysteroid dehydrogenase (NAD+) activity (1); 11-beta-hydroxysteroid dehydrogenase (NADP+) activity (2); 17-beta-hydroxysteroid dehydrogenase (NADP+) activity (13); chenodeoxycholate 7-alpha-dehydrogenase (NAD+) activity (1); isoursodeoxycholate 7-beta-dehydrogenase (NAD+) activity (1); ursodeoxycholate 7-beta-dehydrogenase (NAD+) activity (1); 3-alpha-hydroxysteroid 3-dehydrogenase [NAD(P)+] activity (5)
Aspect: molecular function
Evidence codes: IEA electronic annotation; TAS traceable author statement

Genes annotated directly (1):
- AKR1C1 (aldo-keto reductase family 1 member C1): enables, TAS

Genes annotated directly: enables, IEA (6):
- HSD17B12 (hydroxysteroid 17-beta dehydrogenase 12)
- HSD17B3 (hydroxysteroid 17-beta dehydrogenase 3)
- HSD3B1 (hydroxy-delta-5-steroid dehydrogenase, 3 beta- and steroid delta-isomerase 1)
- HSD3B2 (hydroxy-delta-5-steroid dehydrogenase, 3 beta- and steroid delta-isomerase 2)
- SDR42E1 (short chain dehydrogenase/reductase family 42E, member 1)
- SDR42E2 (short chain dehydrogenase/reductase family 42E, member 2)

Further genes annotated to more specific terms (30):
- RDH5 (retinol dehydrogenase 5)
- HSD11B2 (hydroxysteroid 11-beta dehydrogenase 2)
- HSD11B1 (hydroxysteroid 11-beta dehydrogenase 1)
- AKR1D1 (aldo-keto reductase family 1 member D1)
- HSD17B8 (hydroxysteroid 17-beta dehydrogenase 8)
- HSD17B6 (hydroxysteroid 17-beta dehydrogenase 6)
- HSD17B13 (hydroxysteroid 17-beta dehydrogenase 13)
- DHRS4 (dehydrogenase/reductase 4)
- NSDHL (NAD(P) dependent 3-beta-hydroxysteroid dehydrogenase NSDHL)
- HSD17B7 (hydroxysteroid 17-beta dehydrogenase 7)
- HSD11B1L (hydroxysteroid 11-beta dehydrogenase 1 like)
- RDH16 (retinol dehydrogenase 16)
- DHRS7 (dehydrogenase/reductase 7)
- HSD17B4 (hydroxysteroid 17-beta dehydrogenase 4)
- AKR1B15 (aldo-keto reductase family 1 member B15)
- HSD17B1 (hydroxysteroid 17-beta dehydrogenase 1)
- RDH8 (retinol dehydrogenase 8)
- DHRS9 (dehydrogenase/reductase 9)
- SRD5A2 (steroid 5 alpha-reductase 2)
- HSD3B7 (hydroxy-delta-5-steroid dehydrogenase, 3 beta- and steroid delta-isomerase 7)
- AKR1C2 (aldo-keto reductase family 1 member C2)
- CBR3 (carbonyl reductase 3)
- DHRS11 (dehydrogenase/reductase 11)
- HSD17B10 (hydroxysteroid 17-beta dehydrogenase 10)
- HSD17B2 (hydroxysteroid 17-beta dehydrogenase 2)
- AKR1C8 (aldo-keto reductase family 1 member C8)
- DHRS1 (dehydrogenase/reductase 1)
- AKR1C3 (aldo-keto reductase family 1 member C3)
- AKR1C4 (aldo-keto reductase family 1 member C4)
- HSD17B11 (hydroxysteroid 17-beta dehydrogenase 11)
